# hlh-1 (Myoblast determination protein 1 homolog) (part 1 of 4)

Organism: Caenorhabditis elegans
Source: TF2DNA, genes with a predicted binding site upstream

Predicted targets (9731):
21ur-10032, 21ur-10109, 21ur-10290, 21ur-11429, 21ur-12313, 21ur-13999, 21ur-14258, 21ur-14670, 21ur-14777, 21ur-14945, 21ur-15405, 21ur-15455, 21ur-15540, 21ur-2108, 2L52.1, aagr-1, aagr-2, aagr-4, aaim-1, aak-1, aakg-1, aakg-5, aars-1, aat-2, aat-3,
aat-4, abcf-2, abcf-3, abf-2, abf-4, abf-6, abhd-11.1, abhd-14, abhd-3.2, abhd-5.2, abi-1, abl-1, abt-1, abt-6, abtm-1, abts-1, abts-2, abts-3, abu-1, abu-10, abu-11, abu-13, abu-2, abu-4, abu-5,
AC3.12, AC3.5, acbp-1, acbp-4, acbp-6, acbp-8, acd-3, acdh-13, acdh-2, acdh-3, acdh-4, acdh-5, acdh-7, acdh-8, acdh-9, acds-10, ace-1, ace-2, acer-1, acl-1, acl-11, acl-3, acl-4, aco-2, acox-1.2,
acox-1.3, acox-1.5, acox-3, acp-7, acr-10, acr-12, acr-15, acr-19, acr-20, acr-21, acr-23, acr-24, acr-3, acr-6, acr-9, acs-1, acs-12, acs-14, acs-16, acs-18, acs-20, acs-21, acs-24, acs-25, acs-3,
acs-6, acs-7, act-1, act-2, act-3, act-4, actl-1, acy-1, ada-2, add-1, add-2, adh-1, adm-2, adm-4, ador-1, adr-2, adt-1, adt-2, aex-2, aex-4, aex-5, aex-6, aexr-2, aexr-3, aff-1,
affl-1, age-1, agr-1, ags-3, agt-1, agt-2, AH10.3, AH6.17, AH9.4, AH9.6, aho-3, ahr-1, ahsa-1, aip-1, aipl-1, aipr-1, air-1, ajm-1, aka-1, aldo-2, alfa-1, alg-2, alg-3, algn-10, algn-12,
algn-14, algn-2, algn-3, algn-5, algn-8, algn-9, alh-1, alh-12, alh-2, alh-3, alh-4, alh-5, alh-6, alh-7, alh-8, alh-9, alkb-7, allo-1, alr-1, aly-1, aly-3, aman-1, amdh-1, ampd-1, amph-1,
amx-1, amx-2, amx-3, angl-1, ani-2, anmt-3, anoh-1, anoh-2, anr-11, aos-1, apa-2, apc-10, apc-11, apg-1, aph-1, aph-2, apr-1, aps-1, aps-2, aptf-1, aptf-3, aptf-4, apx-1, apy-1, aqp-10,
aqp-3, aqp-4, aqp-6, aqp-9, arc-1, ard-1, arf-1, arg-1, ari-1.1, ari-1.2, ari-1.4, ari-2, ark-1, arl-6, arl-8, arle-14, arp-11, arr-1, arrd-1, arrd-11, arrd-12, arrd-16, arrd-18, arrd-23, arrd-25,
arrd-3, arrd-4, arrd-5, arrd-6, art-1, arx-3, arx-6, asah-1, asb-1, ascc-1, asd-2, asg-1, asm-1, asns-1, asp-1, asp-12, asp-17, asp-18, asp-19, asp-4, asp-5, asp-6, asp-8, asp-9, asps-1,
atad-3, atat-2, atf-2, atf-4, atf-7, atf-8, atfs-1, atg-13, atg-18, atg-3, atg-4.1, atg-4.2, atg-9, athp-1, athp-3, atic-1, atm-1, atp-3, atp-5, atrn-1, atz-1, avr-15, B0001.2, B0001.4, B0001.7,
B0001.8, B0019.2, B0024.11, B0024.18, B0025.4, B0035.15, B0035.18, B0041.1, B0041.5, B0205.10, B0205.4, B0205.5, B0207.1, B0207.9, B0212.6, B0218.5, B0222.10, B0222.11, B0222.5, B0228.7, B0238.15, B0244.11, B0244.15, B0244.4, B0244.6,
B0244.7, B0244.9, B0250.7, B0252.3, B0261.5, B0261.9, B0272.4, B0280.17, B0280.2, B0280.7, B0280.9, B0281.5, B0286.1, B0294.3, B0302.2, B0303.14, B0303.16, B0303.4, B0310.2, B0310.3, B0336.12, B0348.2, B0361.3, B0361.4, B0365.9,
B0379.1, B0379.6, B0379.7, B0391.14, B0391.3, B0393.4, B0393.5, B0395.3, B0403.3, B0403.5, B0403.6, B0410.3, B0416.10, B0416.2, B0416.4, B0416.7, B0432.6, B0457.2, B0457.4, B0457.6, B0462.5, B0464.9, B0478.3, B0496.1, B0507.1,
B0507.15, B0507.2, B0507.4, B0507.5, B0507.9, B0511.6, B0513.4, B0524.4, B0545.4, B0554.1, B0554.2, B0554.4, B0554.5, B0563.1, B0563.10, B0563.5, B0563.6, B0563.8, B0563.9, bah-2, BAH-4, bar-1, bath-10, bath-15, bath-19,
bath-21, bath-28, bath-31, bath-39, bath-40, bath-43, bath-44, bath-46, bath-9, bbs-9, bca-1, bcas-2, bcat-1, bcc-1, bcf-1, bckd-1A, bcl-11, bcmo-2, bcs-1, BE10.1, bec-1, ben-1, best-11, best-13, best-20,
best-23, best-5, best-8, best-9, bet-1, bgal-1, bgnt-1.4, bgnt-1.8, bicd-1, bigr-1, bir-2, bkip-1, bli-6, blos-1, blos-2, blos-4, blos-7, blos-8, bmy-1, bnc-1, bop-1, bra-1, brap-2, brc-1, brd-1,
bre-4, bris-1, bro-1, brp-1, btb-1, btb-12, btb-13, btb-14, btb-16, btb-17, btb-21, btb-6, btb-7, btb-8, btbd-10, btbz-2, bub-1, bub-3, bud-31, bus-10, bus-12, bus-17, bus-19, bus-2, bus-22,
bus-24, bus-28, C01B10.9, C01B4.7, C01B7.7, C01B9.1, C01C10.2, C01C4.2, C01F1.5, C01F1.6, C01G10.14, C01G10.15, C01G10.17, C01G10.4, C01G10.5, C01G10.6, C01G10.7, C01G12.13, C01G12.16, C01G12.3, C01G12.7, C01G12.9, C01G6.9, C02B10.6, C02B8.12,
C02B8.3, C02D5.2, C02E7.10, C02E7.6, C02E7.7, C02F12.8, C02F12.9, C02F4.4, C02F5.10, C02F5.12, C02F5.2, C02F5.5, C02G6.1, C02H6.1, C02H6.3, C03A3.1, C03A3.2, C03A7.13, C03B1.5, C03B8.3, C03C10.2, C03C10.5, C03C10.7, C03E10.3, C03F11.4,
C03G5.14, C03G6.17, C03H12.1, C03H5.4, C03H5.7, C03H5.9, C04A11.1, C04A11.2, C04A2.15, C04B4.1, C04B4.2, C04B4.6, C04C3.14, C04C3.9, C04E12.2, C04E12.4, C04E12.5, C04E12.6, C04E6.7, C04E6.8, C04F12.7, C04F12.8, C04F5.2, C04F5.8, C04F6.7,
C04G6.2, C04G6.4, C04G6.6, C04H5.7, C05B5.11, C05B5.12, C05B5.2, C05B5.4, C05B5.5, C05C10.5, C05C10.7, C05C10.8, C05C12.1, C05C12.6, C05C9.1, C05C9.2, C05C9.3, C05D10.4, C05D12.2, C05D12.5, C05D12.7, C05D9.4, C05D9.7, C05E11.2, C05E11.6,
C05E4.15, C05E4.7, C05G5.3, C06A12.3, C06A12.8, C06A6.7, C06B3.1, C06B3.6, C06B3.7, C06B8.2, C06B8.3, C06C6.1, C06E1.11, C06E1.7, C06E2.2, C06E4.1, C06E4.3, C06E4.4, C06E7.88, C06E8.5, C06G1.1, C06G1.5, C06H2.7, C06H5.13, C06H5.14,
C06H5.6, C07A4.3, C07A9.10, C07B5.2, C07B5.6, C07B5.8, C07D10.1, C07D10.5, C07D8.6, C07E3.4, C07E3.8, C07H4.1, C08A9.10, C08A9.3, C08B11.9, C08B6.10, C08B6.2, C08D8.1, C08E3.1, C08E3.14, C08E8.11, C08E8.2, C08E8.4, C08F1.10, C08F1.11,
C08F1.6, C08F1.8, C08F11.10, C08F11.12, C08F11.3, C08F11.7, C08F8.2, C08F8.3, C08F8.6, C08G5.6, C08G5.7, C08G9.2, C08H9.16, C08H9.18, C09B7.2, C09B8.3, C09B8.4, C09B9.85, C09D4.1, C09D4.2, C09D4.3, C09D4.9, C09E7.6, C09E7.8, C09E8.1,
C09E8.4, C09F5.3, C09F9.2, C09G4.4, C09H10.5, C09H5.1, C10A4.10, C10A4.13, C10A4.3, C10A4.7, C10B5.1, C10B5.3, C10C5.5, C10C6.13, C10E2.2, C10E2.4, C10F3.7, C10G11.1, C10G11.10, C10G8.3, C10G8.4, C11E4.6, C11G10.1, C11G10.2, C11H1.7,
C11H1.9, C12D5.10, C12D5.4, C12D8.20, C13A10.1, C13A2.10, C13A2.2, C13A2.4, C13A2.7, C13A2.9, C13E3.1, C13F10.7, C13G3.1, C14A11.2, C14A11.9, C14A4.13, C14A4.6, C14A6.3, C14A6.6, C14A6.8, C14B4.2, C14B9.2, C14B9.3, C14C10.1, C14C10.2,
C14C11.1, C14C6.12, C14C6.2, C14C6.3, C14C6.5, C14C6.7, C14E2.11, C14E2.3, C14E2.5, C14E2.6, C14F11.7, C14H10.2, C14H10.3, C15B12.1, C15B12.2, C15B12.3, C15B12.4, C15B12.8, C15B12.9, C15C6.1, C15C7.4, C15C7.6, C15C8.5, C15C8.6, C15C8.7,
C15C8.8, C15F1.2, C15F1.5, C15H11.10, C15H11.11, C15H7.3, C15H7.4, C15H9.11, C15H9.4, C15H9.9, C16A11.2, C16A11.3, C16A11.4, C16A11.5, C16A3.2, C16A3.5, C16A3.6, C16B8.3, C16C10.1, C16C10.13, C16C10.4, C16C10.8, C16C2.4, C16C4.1, C16C4.17,
C16C8.10, C16C8.17, C16C8.19, C16C8.21, C16C8.22, C16C8.9, C16D2.1, C16D2.3, C16D9.4, C16D9.8, C16D9.9, C17A2.3, C17B7.10, C17B7.14, C17B7.2, C17B7.3, C17B7.9, C17C3.1, C17C3.24, C17C3.5, C17C3.6, C17C3.9, C17D12.3, C17D12.9, C17E4.10,
C17E4.19, C17E4.2, C17E7.12, C17E7.4, C17F4.11, C17F4.2, C17F4.3, C17F4.8, C17G1.14, C17G1.2, C17G1.5, C17G10.1, C17G10.7, C17H11.1, C17H11.5, C17H11.6, C17H12.12, C17H12.2, C17H12.3, C17H12.8, C18A3.11, C18B10.6, C18B12.4, C18B2.5, C18C4.5,
C18D1.2, C18D11.1, C18D11.3, C18D11.6, C18D11.9, C18D4.3, C18D4.4, C18E3.4, C18E9.7, C18E9.8, C18F10.2, C18F10.9, C18G1.1, C18G1.8, C18G1.9, C18H2.2, C18H2.3, C18H7.1, C18H7.12, C18H7.13, C18H7.14, C18H7.6, C18H9.1, C18H9.5, C23G10.11,
C23G10.5, C23H3.2, C23H3.5, C23H5.12, C24A11.1, C24A3.1, C24A3.9, C24A8.5, C24A8.6, C24B9.3, C24D10.2, C24G6.8, C24H10.2, C24H10.4, C24H11.1, C24H11.2, C24H12.1, C24H12.12, C24H12.2, C24H12.4, C24H12.6, C24H12.7, C25A11.1, C25A11.10, C25A8.5,
C25D7.16, C25D7.5, C25E10.11, C25E10.12, C25E10.13, C25E10.16, C25F9.10, C25F9.11, C25F9.4, C25F9.6, C25F9.8, C25G6.3, C25H3.15, C25H3.16, C25H3.8, C26B2.8, C26B9.1, C26B9.3, C26B9.5, C26B9.7, C26C6.6, C26C6.8, C26C6.9, C26D10.3, C26D10.4,
C26D10.6, C26E1.2, C26E6.12, C26G2.2, C27A2.7, C27A2.8, C27A7.5, C27A7.9, C27B7.6, C27C7.5, C27D6.3, C27D8.3, C27D8.4, C27D9.1, C27F2.4, C27F2.7, C27F2.9, C27H5.2, C27H5.6, C27H6.8, C27H6.9, C28C12.11, C28D4.10, C28D4.5, C28G1.10,
C28G1.2, C29A12.22, C29E4.12, C29E4.13, C29E4.14, C29F3.3, C29F4.3, C29F5.8, C29F7.1, C29F9.12, C29F9.2, C29F9.5, C29F9.6, C29F9.8, C29F9.9, C29G2.2, C29G2.3, C29H12.2, C29H12.6, C30A5.10, C30A5.16, C30E1.2, C30E1.4, C30E1.6, C30E1.8,
C30F12.2, C30F12.3, C30F2.2, C30G12.2, C30G12.3, C30G12.6, C30G4.4, C30G4.5, C30G4.7, C30G7.3, C30G7.4, C30H6.12, C30H6.5, C31B8.1, C31B8.16, C31B8.9, C31C9.6, C31C9.7, C31E10.1, C31E10.4, C31E10.5, C31E10.6, C31G12.1, C31H1.1, C31H1.5,
C31H2.14, C31H5.1, C31H5.4, C31H5.5, C31H5.6, C31H5.7, C32B5.15, C32B5.6, C32B5.7, C32D5.11, C32D5.14, C32D5.8, C32E12.1, C32E12.4, C32E8.1, C32E8.12, C32E8.4, C32E8.9, C32H11.3, C32H11.4, C33A11.2, C33A12.19, C33A12.3, C33B4.4, C33B4.5,
C33C12.10, C33D3.5, C33D9.10, C33D9.8, C33E10.1, C33E10.10, C33E10.5, C33E10.6, C33E10.8, C33F10.1, C33F10.11, C33F10.4, C33G3.4, C33G3.6, C33G8.2, C33H5.13, C34B2.3, C34B2.4, C34B4.5, C34B7.1, C34C12.2, C34C12.8, C34C6.10, C34C6.3, C34D10.1,
C34D4.4, C34E10.9, C34E11.7, C34E7.3, C34F11.8, C34F6.1, C34F6.10, C34F6.12, C34F6.5, C34G6.3, C34H4.2, C35A11.2, C35A11.4, C35A5.10, C35A5.3, C35A5.6, C35B1.2, C35B8.3, C35C5.10, C35C5.8, C35D10.17, C35D10.7, C35D6.3, C35E7.10, C35E7.7,
C36B1.13, C36B1.9, C36B7.2, C36C5.12, C36C5.14, C36C5.15, C36C5.4, C36C9.5, C36C9.6, C36E6.2, C36E6.8, C36E8.4, C36E8.6, C36F7.5, C37A2.8, C37A5.3, C37A5.5, C37A5.6, C37C3.1, C37C3.10, C37C3.11, C37C3.2, C37H5.14, C38C3.3, C38C3.7,
C38C3.8, C38C5.1, C38C6.3, C38C6.5, C38D9.2, C38D9.8, C38H2.2, C39B10.1, C39B10.3, C39B10.4, C39B10.5, C39B10.7, C39B5.10, C39B5.14, C39B5.2, C39D10.5, C39D10.7, C39E6.2, C39E9.8, C40A11.4, C40A11.6, C40A11.7, C40A11.8, C40C9.3, C40C9.4,
C40H5.2, C41A3.2, C41C4.9, C41D11.3, C41D11.9, C41G6.12, C41G6.13, C41G7.7, C41H7.1, C41H7.9, C42C1.6, C42C1.8, C42C1.9, C42D4.13, C42D4.18, C42D8.1, C42D8.9, C43C3.4, C43F9.11, C43F9.5, C43H6.6, C44B11.6, C44B12.3, C44B12.6, C44B12.9,
C44B7.5, C44B7.7, C44C1.1, C44C10.11, C44C10.12, C44C10.3, C44H4.6, C45B11.2, C45B11.8, C45B11.9, C45B2.6, C45B2.8, C45E1.5, C45G7.4, C46A5.4, C46C11.3, C46C11.4, C46C2.2, C46E10.1, C46E10.2, C46E10.3, C46E10.9, C46F11.5, C46F11.6, C46F4.3,
C46G7.2, C46H11.10, C46H11.2, C46H11.3, C46H11.7, C47A10.16, C47A4.5, C47B2.2, C47C12.2, C47D12.4, C47D12.5, C47E12.11, C47E12.14, C47E12.2, C47E12.9, C47E8.1, C47E8.11, C47E8.9, C47F8.3, C47G2.3, C47G2.4, C48B4.10, C48B4.13, C48B4.6, C48B4.8,
C48B4.9, C48B6.4, C48B6.9, C48D1.1, C48D5.3, C48E7.6, C48E7.7, C49A9.10, C49A9.5, C49C3.10, C49C3.21, C49C8.6, C49F5.6, C49F8.1, C49G7.10, C50B6.1, C50B6.3, C50C3.5, C50D2.1, C50D2.10, C50D2.2, C50D2.7, C50E10.1, C50E10.2, C50E3.9,
C50F2.1, C50F2.4, C50F2.5, C50F2.7, C50F4.1, C50F4.10, C50F4.4, C50F4.6, C50H11.13, C50H2.5, C51E3.6, C52A10.3, C52A11.3, C52A11.5, C52B11.5, C52B9.10, C52B9.8, C52D10.3, C52E2.3, C52E4.12, C52G5.3, C53A3.1, C53B7.3, C53B7.6, C53C11.5,
C53D5.3, C53D6.10, C53D6.5, C53H9.3, C54C6.11, C54C6.7, C54C8.12, C54C8.3, C54D10.10, C54D10.5, C54D10.9, C54E10.11, C54E10.6, C54E10.7, C54F6.15, C54F6.17, C54F6.3, C54F6.5, C54F6.6, C54G10.1, C54G4.2, C54G4.3, C54G4.4, C54G4.5, C54G6.2,
C55A1.1, C55A1.11, C55A1.15, C55A1.4, C55A1.6, C55A1.7, C55A6.1, C55A6.10, C55A6.11, C55A6.12, C55A6.7, C55B6.1, C55B7.3, C55C2.4, C55C3.2, C55C3.4, C55C3.7, C55C3.8, C56A3.4, C56A3.5, C56C10.7, C56C10.9, C56E10.3, C56E6.2, C56E6.4,
C56G2.4, C56G7.2, cacn-1, cah-2, cah-3, cah-5, cal-1, cal-3, cal-4, cal-5, cal-7, cal-8, calf-1, calm-1, cam-1, camt-1, cand-1, cank-26, capa-1, capg-1, capg-2, cars-1, cas-2, casc-3, cash-1,
cat-1, cat-4, cat-6, catp-7, cblc-1, cbn-1, cbp-2, cbp-3, cbpl-1, cbs-1, CC8.2, ccar-1, ccb-2, ccch-1, ccch-2, ccch-5, cccp-1, ccct-1, ccd-5, ccdc-55, ccep-290, cchl-1, ccm-2, ccm-3, ccnk-1,
ccpp-6, cct-1, cct-2, cct-3, cct-5, cct-6, CD4.1, CD4.8, cdap-2, cdc-14, cdc-25.3, cdc-25.4, cdc-26, cdc-48.1, cdc-48.2, cdc-48.3, cdc-50.B, cdf-1, cdgs-1, cdh-7, cdk-1, cdk-11.1, cdk-11.2, cdk-14, cdk-2,
cdk-4, cdk-9, cdl-1, cdr-2, cebp-1, cec-10, cec-2, cec-3, cec-4, cec-6, cec-8, ced-1, ced-12, ced-13, ced-8, ced-9, cee-1, ceeh-1, ceh-1, ceh-10, ceh-100, ceh-13, ceh-14, ceh-16, ceh-18,
ceh-20, ceh-21, ceh-27, ceh-30, ceh-32, ceh-33, ceh-34, ceh-36, ceh-37, ceh-40, ceh-41, ceh-45, ceh-5, ceh-53, ceh-54, ceh-58, ceh-7, ceh-76, ceh-8, ceh-81, ceh-83, ceh-9, ceh-91, ceh-92, cel-1,
cep-1, cepr-104.1, cepr-104.2, cepr-104.3, cept-2, cerk-1, cert-1, ces-1, cest-1.1, cest-10, cest-12, cest-13, cest-16, cest-2.1, cest-24, cest-27, cest-28, cest-29, cest-3, cest-34, cest-5.1, cest-5.2, cest-8, cest-9.2, cex-2,
cey-1, cey-3, cey-4, cfap-20, cfh-1, cfi-1, cfim-1, cfim-2, cfp-1, cft-1, cgef-1, cgt-3, cha-1, chaf-1, chat-1, chc-1, chdh-1, che-1, che-11, che-14, che-2, chil-1, chil-11, chil-18, chil-2,
chil-21, chil-24, chil-4, chil-5, chil-6, chil-8, chil-9, chin-1, chk-1, chl-1, chmp-7, chpf-1, chpf-2, chs-1, chs-2, cht-1, cht-3, cht-5, cht-6, chtb-1, chtl-1, chts-1, chup-1, chw-1, cid-1,
cids-1, cil-7, cip-2A, cisd-3.1, cisd-3.2, cit-1.2, citk-1, ckb-2, ckc-1, cki-1, ckk-1, ckr-1, cks-1, cku-70, cla-1, clc-1, clc-10, clc-11, clc-12, clc-13, clc-14, clc-15, clc-17, clc-18, clc-2,
clc-21, clc-23, clc-25, clc-26, clc-27, clc-30, clc-32, clc-33, clc-4, clc-5, clc-6, cld-1, cld-9, clec-1, clec-100, clec-101, clec-102, clec-103, clec-104, clec-105, clec-106, clec-107, clec-108, clec-11, clec-111,
clec-113, clec-118, clec-12, clec-120, clec-121, clec-122, clec-127, clec-129, clec-130, clec-131, clec-133, clec-134, clec-135, clec-136, clec-137, clec-139, clec-140, clec-141, clec-142, clec-143, clec-144, clec-145, clec-147, clec-148, clec-149,
clec-151, clec-153, clec-156, clec-157, clec-162, clec-164, clec-166, clec-167, clec-168, clec-169, clec-170, clec-171, clec-173, clec-174, clec-180, clec-181, clec-182, clec-184, clec-187, clec-188, clec-189, clec-19, clec-191, clec-195, clec-196,
clec-197, clec-198, clec-199, clec-2, clec-20, clec-203, clec-206, clec-208, clec-21, clec-212, clec-213, clec-214, clec-216, clec-218, clec-22, clec-224, clec-227, clec-231, clec-232, clec-233, clec-234, clec-238, clec-239, clec-24, clec-240,
clec-241, clec-242, clec-245, clec-25, clec-250, clec-254, clec-255, clec-256, clec-257, clec-258, clec-26, clec-262, clec-263, clec-264, clec-27, clec-28, clec-3, clec-31, clec-32, clec-34, clec-35, clec-36, clec-38, clec-39, clec-40,
clec-41, clec-42, clec-45, clec-46, clec-47, clec-48, clec-5, clec-50, clec-52, clec-54, clec-56, clec-57, clec-58, clec-59, clec-61, clec-62, clec-64, clec-66, clec-67, clec-69, clec-70, clec-72, clec-74, clec-75, clec-76,
clec-77, clec-78, clec-80, clec-82, clec-85, clec-86, clec-88, clec-9, clec-90, clec-93, clec-96, clh-1, clh-2, clh-3, clh-4, clh-5, clh-6, clhm-1, clic-1, clik-2, cln-3.1, cln-3.3, clp-1, clp-10, clp-3,
clp-9, clpf-1, clpr-1, clr-1, cls-1, cls-3, clu-1, cmd-1, cmk-1, cnc-2, cnc-3, cnc-5, cnc-6, cnep-1, cng-2, cng-3, cnk-1, cnnm-1, cnp-2, cnp-3, cnt-1, cnt-2, cnx-1, coa-4, coa-6,
coel-1, cof-2, cog-1, cogc-1, cogc-3, cogc-6, coh-4, col-105, col-107, col-111, col-115, col-119, col-121, col-125, col-129, col-130, col-132, col-133, col-139, col-14, col-144, col-146, col-149, col-150, col-151,
col-156, col-158, col-159, col-160, col-161, col-163, col-164, col-169, col-17, col-170, col-174, col-177, col-178, col-180, col-182, col-183, col-184, col-185, col-187, col-2, col-33, col-34, col-36, col-37, col-40,
col-43, col-44, col-48, col-50, col-51, col-53, col-55, col-58, col-61, col-63, col-74, col-75, col-76, col-80, col-81, col-83, col-85, col-87, col-88, col-93, col-95, col-96, col-98, col-99, comp-1,
comt-1, comt-2, comt-4, copa-1, copg-1, coq-1, coq-3, coq-4, coq-5, cor-1, cox-11, cox-14, cox-15, cox-5B, cox-6A, cox-7C, cpb-1, cpb-2, cpf-1, cpg-1, cpg-19, cpg-2, cpg-20, cpg-22, cpg-23,
cpg-24, cpg-3, cpg-4, cpg-8, cpg-9, cpi-1, cpin-1, cpn-3, cpna-1, cpna-4, cpr-3, cpr-5, cpsf-1, cpsf-2, cpsf-3, cpsf-4, cpt-2, cpt-5, cpt-6, cpx-1, cpx-2, cra-1, crb-1, crh-1, crh-2,
cri-1, cri-3, crml-1, crn-7, cror-2, crp-1, crt-1, csa-1, csn-3, csp-1, csp-2, csq-1, csr-1, cst-1, cst-2, ctbp-1, ctdh-1, cTel3X.1, cTel55X.1, ctg-1, ctg-2, ctn-1, ctps-1, cts-1, ctsa-2,
ctsa-4.2, cua-1, cubn-1, cul-4, cul-6, cup-14, cup-16, cup-2, cup-5, cut-1, cut-2, cut-4, cut-5, cutl-1, cutl-11, cutl-13, cutl-14, cutl-15, cutl-16, cutl-22, cutl-26, cutl-28, cutl-5, cutl-6, cutl-9,
cwn-1, cwp-1, cwp-3, cwp-4, cwp-5, cyb-1, cyb-2.2, cyb-3, cyc-2.2, cyd-1, cye-1, cyk-1, cylc-2, cyn-13, cyn-15, cyn-7, cyn-8, cyp-13A11, cyp-13A2, cyp-13A6, cyp-13A8, cyp-13B2, cyp-14A1, cyp-14A2, cyp-14A4,
cyp-25A2, cyp-25A3, cyp-25A6, cyp-29A2, cyp-31A2, cyp-32B1, cyp-33C2, cyp-33C5, cyp-33C6, cyp-33C9, cyp-33D1, cyp-34A1, cyp-34A10, cyp-34A2, cyp-34A6, cyp-34A7, cyp-34A9, cyp-35A2, cyp-35A5, cyp-37A1, cyp-44A1, cysl-1, cysl-3, cysl-4, cytb-5.1,
D1007.10, D1007.15, D1007.3, D1022.3, D1022.4, D1022.5, D1025.11, D1037.1, D1044.1, D1044.4, D1044.7, D1054.1, D1054.18, D1054.19, D1054.5, D1054.8, D1065.3, D1069.3, D1079.1, D1081.12, D1081.3, D1081.6, D1086.1, D1086.11, D1086.19,
D1086.2, D1086.5, D2005.1, D2005.3, D2007.1, D2007.2, D2007.3, D2021.4, D2023.1, D2023.4, D2030.2, D2030.3, D2030.7, D2030.8, D2045.9, D2062.4, D2085.7, D2092.10, D2096.11, D2096.12, D2096.13, D2096.5, D2096.6, daf-10, daf-12,
daf-18, daf-19, daf-2, daf-22, daf-31, daf-38, daf-4, daf-41, daf-6, daf-7, daf-9, damt-1, dao-4, dap-1, dap-3, dapk-1, daz-1, dbd-11, dbd-12, dbd-13, dbd-14, dbd-16, dbd-2, dbd-20, dbd-3,
dbd-4, dbd-5, dbd-8, dbr-1, DC2.5, dcar-1, dct-1, dct-10, dct-11, dct-12, dct-13, dct-16, dct-19, ddi-1, ddl-3, ddn-1, ddn-2, ddo-1, ddo-3, ddp-1, ddr-1, ddr-2, ddx-10, ddx-17, ddx-46,
ddx-52, decr-1.1, decr-1.2, deg-3, degt-1, del-2, del-3, del-6, del-8, del-9, denn-4, depd-5, dex-1, dgat-2, dgk-1, dgk-3, dgk-5, dgn-1, dgs-1, DH11.2, dhc-3, dhc-4, dhcr-24, dhgd-1, dhhc-1,
dhhc-10, dhhc-11, dhhc-12, dhhc-14, dhhc-3, dhhc-4, dhhc-8, dhhc-9, dhp-1, dhp-2, dhps-1, dhrs-4, dhs-11, dhs-13, dhs-15, dhs-17, dhs-18, dhs-19, dhs-20, dhs-23, dhs-26, dhs-27, dhs-28, dhs-29, dhs-3,
dhs-4, dhs-8, did-2, die-1, dip-2, dis-3, disl-2, div-1, djr-1.1, djr-1.2, dkf-2, dlc-3, dlc-6, dld-1, dlhd-1, dli-1, dlk-1, dmd-10, dmd-3, dmd-4, dmd-6, dmd-8, dmd-9, dmsr-16, dmsr-2,
dmsr-3, dmsr-5, dmsr-6, dmsr-7, dna-2, dnbp-1, dnc-6, dnj-1, dnj-10, dnj-11, dnj-12, dnj-15, dnj-16, dnj-17, dnj-2, dnj-20, dnj-23, dnj-25, dnj-27, dnj-29, dnj-5, dnj-7, dnj-9, dnpp-1, dnsn-1,
dock-11, dod-19, dod-21, dod-22, dod-24, dohh-1, dolk-1, dop-3, dop-4, dop-5, dos-2, dos-3, dot-1.4, dpf-3, dpf-5, dpf-6, dpf-7, dpff-1, dph-3, dph-5, dph-6, dph-7, dpm-1, dpm-3, dpsm-1,
dpy-10, dpy-14, dpy-18, dpy-20, dpy-26, dpy-27, dpy-28, dpy-3, dpy-4, dpy-5, dpy-9, drag-1, drap-1, dre-1, drh-1, drh-3, drn-1, droe-4, drp-1, drsh-1, dsb-2, dsh-1, dsh-2, dsl-2, dsl-3,
dsl-4, dsl-5, dss-1, duo-1, duo-2, duo-3, dut-1, dvc-1, dxbp-1, DY3.8, dyb-1, dyc-1, dyci-1, dyf-1, dyf-11, dyf-13, dyf-17, dyf-19, dyf-5, dyf-6, dyf-7, dylt-1, dylt-3, dyn-1, dyrb-1,
dzpr-1, E01G4.3, E01G4.5, E01G4.6, E02A10.3, E02A10.5, E02C12.10, E02C12.11, E02C12.12, E02C12.8, E02H4.4, E02H4.6, E02H4.8, E02H9.2, E02H9.6, E03G2.1, E03H12.5, E03H12.7, E04D5.4, E04F6.10, E04F6.8, E04F6.9, eak-6, eakr-1, eakr-3,
ears-1, eat-16, eat-18, eat-4, eat-6, ebp-1, ebp-2, ebp-3, ech-2, ech-8, ech-9, ecps-1, ecps-2, ect-2, edg-1, eea-1, EEED8.13, EEED8.14, EEED8.18, EEED8.3, EEED8.4, eef-1A.1, eef-1A.2, eef-1B.1, eef-1B.2,
eef-2, eelo-1, eelo-2, efhc-1, efhd-1, efk-1, efl-3, efn-3, efn-4, efsc-1, eftu-2, egal-1, EGAP1.1, EGAP5.1, EGAP9.3, EGAP9.4, egc-2, egc-3, egg-3, egl-23, egl-3, egl-30, egl-38, egl-4, egl-46,
egl-47, egl-5, egl-6, egl-9, egli-1, egrh-2, egrh-3, ehbp-1, ehn-3, eif-2A, eif-2Bepsilon, eif-2gamma, eif-3.B, eif-3.C, eif-3.H, eif-3.I, ekl-4, elac-2, elf-1, ell-1, elmd-1, elo-6, elpc-1, elt-1, elt-7,
emb-1, emb-4, emb-5, emc-1, emc-5, emr-1, end-1, end-3, endu-2, eng-1, enol-1, ent-1, ent-2, ent-6, ent-7, eol-1, epc-1, epg-4, epg-5, epg-7, epg-8, epg-9, ephx-1, epi-1, epic-2,
epn-1, eps-8, ercc-1, erd-2.1, erfa-1, erfa-3, ergi-2, ergi-3, ergo-1, eri-1, eri-5, eri-6, eri-7, eri-9, erp-44.1, erp-44.2, erp-44.3, ess-2, etfa-1, etfb-1, etfm-1, etfr-1, ets-10, ets-4, ets-5,
ets-6, ets-8, eva-1, exc-13, exc-14, exc-15, exc-4, exc-5, exh-1, exo-1, exo-3, exoc-8, exos-1, exos-4.1, exos-8, exos-9, exp-1, exp-2, eya-1, E_BE45912.2, F01D5.1, F01D5.7, F01D5.8, F01E11.17, F01E11.3,
F01F1.3, F01G10.4, F01G10.6, F01G12.18, F02A9.1, F02A9.7, F02C12.2, F02C12.3, F02D10.2, F02D10.3, F02D10.6, F02D8.1, F02D8.4, F02D8.9, F02E11.7, F02E9.1, F02E9.10, F02H6.2, F02H6.7, F02H6.71, F07A11.1, F07A11.4, F07A11.5, F07B10.4, F07B10.7,
F07B7.1, F07B7.13, F07B7.14, F07B7.8, F07C3.16, F07C3.3, F07C3.9, F07C4.10, F07C6.4, F07E5.12, F07E5.4, F07E5.9, F07F6.1, F07F6.2, F07G11.1, F07G6.2, F07G6.8, F07H5.10, F07H5.13, F08A8.8, F08B12.4, F08C6.5, F08D12.12, F08D12.4, F08D12.7,
F08F3.1, F08F3.4, F08F8.7, F08F8.9, F08G12.3, F08G2.7, F09A5.3, F09B12.5, F09B9.4, F09B9.5, F09C11.1, F09C12.2, F09C6.11, F09C6.15, F09C6.16, F09C6.3, F09C8.1, F09C8.2, F09D12.2, F09E10.1, F09E10.5, F09E10.6, F09E10.7, F09E5.11, F09E5.7,
F09F9.3, F09F9.5, F09G2.1, F09G2.8, F09G8.10, F09G8.5, F09G8.7, F10A3.12, F10B5.2, F10C1.1, F10C1.8, F10C2.5, F10C2.7, F10D11.4, F10D2.10, F10D2.12, F10E7.6, F10E7.9, F10E9.1, F10E9.4, F10G2.1, F10G2.2, F10G2.7, F10G7.10, F10G7.6,
F11A1.2, F11A10.5, F11A10.6, F11A5.13, F11A5.16, F11A5.9, F11C1.10, F11C3.1, F11C7.2, F11C7.6, F11D11.21, F11D11.3, F11D11.4, F11D11.6, F11D5.5, F11D5.6, F11E6.10, F11E6.11, F11E6.4, F11E6.8, F11E6.9, F11F1.1, F11F1.8, F11G11.4, F12A10.1
